Organism: Homo sapiens
Source: Harmonizome dataset COSMIC Cell Line Gene Mutation Profiles
Set type: cell line
Association: gene-cell line associations by mutation of gene in cell line
Measurement: gene mutation by data aggregation

Genes (218):
PHF24, PROC, HAND1, MYCBPAP, NT5DC3, KIR3DL1, FFAR4, TRIM63, COL7A1, ADAM17, FBXO34, IZUMO4, RAC1, OGFR, OR2L13, TLE2, SMPD3, ACTG1, ADAM15, NRAS, VCF2, MLXIPL, WDR90, LMNB2, CCDC169,
OR5H2, TTN, LTF, TAF2, NR5A1, HMCN1, ZNF536, CPXM1, CFAP52, FZD1, ERBB2, RNGTT, IDH1, TAF8, HOXD13, BANP, PTGFRN, TRAF4, CLCA4, ZBTB46, ZBTB16, MYO15A, IGF2-AS, PRX, UGP2,
CARMIL1, FLNC, DTX2, OBSCN, THADA, OR52E8, ADGRD1, DAP3, MYH14, EVI2B, KCNJ3, MYH8, SIGLEC16, SHANK1, BRD7, MX2, ASXL3, RPTOR, GMEB1, TBCC, COL5A3, TNFSF18, APOBEC3H, RXFP2, MAPKBP1,
TFE3, AJAP1, ZDHHC18, FAM131C, GBA2, HLA-B, TM9SF4, UBR5, GALNT13, TPO, CTSF, PLA2G4A, SLC17A6, KNTC1, CHERP, PELP1, PCDHB8, KRT84, GAA, DUSP10, STARD9, RFXANK, PKHD1L1, BET1, NBPF10,
NAALAD2, CYP3A7, CLPB, CD93, PRRG3, DMRTC2, BDNF, WDR62, GSN, CLCA1, DCP1A, RABGEF1, NCAN, CRIPAK, ATP13A5, PIEZO1, PHGDH, TFDP2, EPB41L4A, COL27A1, MSN, PPP2R1B, MYOF, WASHC2C, IGLON5,
XYLT1, KMT2D, NIBAN2, FREM3, ANKRD36, CNTNAP4, DCTN1, RICTOR, MUC4, ZNF521, PIWIL2, SH3BP2, POLR1E, KIAA1671, ENTPD5, DDI1, CNGA3, KIF15, RNF214, BCLAF1, EIF2B2, ZACN, DHRS4L2, CEP170B, PCNT,
SSBP3, TAS1R2, FKBP15, HINT3, PSMB9, IL25, SGCE, IGSF1, KDM5C, SNX18, F9, SLCO1A2, TRMT61B, TBC1D5, TSPAN1, GAD2, ERG, KIF24, ERCC5, ANGPT1, LRP2, PDE4A, LRRC59, MUC16, HERC2,
ELMOD3, SCN2A, WFS1, H1-4, HYCC1, ITIH4, ZNF560, PRSS55, SALL4, LRRIQ4, FBLN7, NLRX1, CFAP43, AARS2, TMEM132B, HMGXB3, CCDC66, CCR5, HLA-C, OR10G7, NRIP2, ITGAE, CD6, OTOF, LIG3,
NACA, FAM47B, CAMSAP1, ZNF254, INSM1, IPO7, DZIP1, CLCN2, NLRP14, CORO7, DBX2, KCTD1, TRIO, MYT1L, FAT1, SORBS2, NRP2, MTCL1

Gene list: HT-1080
